Organism: Canis lupus familiaris
Source: Gene Ontology annotations
Aspect: biological process
Evidence codes: IEA electronic annotation

Genes annotated directly (1):
- ISL1 (ISL LIM homeobox 1): involved in, IEA

GO term: peripheral nervous system neuron axonogenesis
Generation of a long process from a neuron whose cell body resides in the peripheral nervous system. The axon carries action potential from the cell body towards target cells.
Identifier: GO:0048936
Parent terms: is a axonogenesis; part of peripheral nervous system neuron development
